kdm1a
Homo sapiens, Harmonizome dataset GeneRIF Biological Term Annotations

lysine (K)-specific demethylase 1A. This gene encodes a nuclear protein containing a SWIRM domain, a FAD-binding motif, and an amine oxidase domain. This protein is a component of several histone deacetylase complexes, though it silences genes by functioning as a histone demethylase. Alternative splicing results in multiple transcript variants. [provided by RefSeq, Apr 2009] (NCBI Entrez Gene Database, 23028)

Set type: biological term
Association: gene-biological term associations from literature-supported statements describing functions of genes
Measurement: association by literature curation

Genes (5):
KDM1A, MIR137, MIR329-1, SNAI1, ZNF750
